Organism: Homo sapiens
Source: Harmonizome dataset COMPARTMENTS Text-mining Protein Localization Evidence Scores
Set type: cellular component
Association: protein-cellular component associations from automated text-mining of biomedical literature
Measurement: association by text-mining

Genes (7):
- TMEM237 (transmembrane protein 237)
- ALS2 (alsin Rho guanine nucleotide exchange factor ALS2)
- MLC1 (modulator of VRAC current 1)
- MYO10 (myosin X)
- LMNB1 (lamin B1)
- MYO6 (myosin VI)
- MYO5A (myosin VA)

Gene list: myosin xiv complex
A myosin complex containing a class XIV myosin heavy chain and associated light chains; myosin XIV heavy chains are the simplest known, containing a motor domain, no classic IQ motif and variable length tails. (Gene Ontology, GO_0031484)
